Structure: tracheal transverse connective primordium
Species: Drosophila melanogaster
Database: Alliance of Genome Resources curated wild-type expression
Description: Region of the tracheal primordium that develops into the embryonic/larval transverse connective. During stages 11 and 12, the invaginating tracheal pit forms an L shape. The arm of the L heading inwards from the surface forms the spiracular branch primordium, the other arm forms the transverse connective primordium.
Identifier: FBbt:00005580
Synonyms: embryonic transverse connective
Parent terms: is a tracheal branch primordium; is a primary segmental tracheal branch primordium; part of tracheal pit

Genes expressed here (2):
- form3 (formin 3): (embryonic stage 13, RNA in situ) PMID:15385168; (embryonic stage 12, RNA in situ) PMID:15385168
- robo2 (roundabout 2): (embryonic stage 14, immunohistochemistry) PMID:14651924; (embryonic stage 13, immunohistochemistry) PMID:14651924
